Organism: Homo sapiens
Source: KEA3, PhosphoNetworks.rawKSI library
Content: substrates found on protein microarrays (PhosphoNetworks)

Substrates (22):
PRKD2, DHX29, AURKC, CSNK1G2, SFMBT1, MDFI, ETS1, GNA12, PTCD1, TRIM24, CHGB, PDS5A, LIG1, CASS4, GPBP1L1, FOXN3, UBE2L3, FGFR2, MTA1, NUCLEOLIN, TERF2IP, PRKACA

Kinase: KSR2 (kinase suppressor of ras 2)
